METHACYCLINE HYDROCHLORIDE
Homo sapiens, DSigDB

Evidence: approved drug, PubChem bioassay activity

Targets (41):
- ABL1 (ABL proto-oncogene 1, non-receptor tyrosine kinase)
- ACP1 (acid phosphatase 1)
- ARNT (aryl hydrocarbon receptor nuclear translocator)
- BAZ2B (bromodomain adjacent to zinc finger domain 2B): Potency 3.5481 uM
- BCL2L1 (BCL2 like 1)
- CASP6 (caspase 6)
- DNMT1 (DNA methyltransferase 1)
- EIF4H (eukaryotic translation initiation factor 4H)
- ERAP1 (endoplasmic reticulum aminopeptidase 1)
- FEN1 (flap structure-specific endonuclease 1): Potency 33.8078 uM
- GSTO1 (glutathione S-transferase omega 1)
- L3MBTL1 (L3MBTL histone methyl-lysine binding protein 1): Potency 0.8913 uM
- MBD2 (methyl-CpG binding domain protein 2)
- MCL1 (MCL1 apoptosis regulator, BCL2 family member)
- NR2E3 (nuclear receptor subfamily 2 group E member 3)
- PABPC1 (poly(A) binding protein cytoplasmic 1)
- PIP4K2A (phosphatidylinositol-5-phosphate 4-kinase type 2 alpha)
- PLA2G7 (phospholipase A2 group VII)
- PLCG1 (phospholipase C gamma 1)
- POLB (DNA polymerase beta): Potency 11.2202 uM
- POLH (DNA polymerase eta): Potency 13.4591 uM; Potency 31.6228 uM
- POLI (DNA polymerase iota): Potency 2.8184 uM; Potency 7.5193 uM
- POLK (DNA polymerase kappa): Potency 3.7686 uM; Potency 6.3096 uM
- PPP1CA (protein phosphatase 1 catalytic subunit alpha)
- PREPL (prolyl endopeptidase like)
- PRMT1 (protein arginine methyltransferase 1)
- PSIP1 (PC4 and SRSF1 interacting protein 1): IC50 2.725 uM; IC50 8.534 uM
- RACGAP1 (Rac GTPase activating protein 1): IC50 66.85 uM
- RBBP9 (RB binding protein 9, serine hydrolase)
- RIN1 (Ras and Rab interactor 1)
- SAE1 (SUMO1 activating enzyme subunit 1)
- SIAE (sialic acid acetylesterase)
- SUMO1 (small ubiquitin like modifier 1)
- TACC3 (transforming acidic coiled-coil containing protein 3)
- TDP1 (tyrosyl-DNA phosphodiesterase 1): Potency 18.3564 uM
- THRB (thyroid hormone receptor beta): Potency 31.6228 uM
- TRA (T cell receptor alpha locus)
- UBA2 (ubiquitin like modifier activating enzyme 2)
- UBE2I (ubiquitin conjugating enzyme E2 I)
- UHRF1 (ubiquitin like with PHD and ring finger domains 1)
- VCP (valosin containing protein)
